Calyx of Held
Homo sapiens, Enrichr library Jensen COMPARTMENTS

Set type: proteins located in a subcellular compartment
Resource: http://compartments.jensenlab.org/

Genes (80):
AGAP2-AS1 ALDH1L1 AP5B1 ATOH7 BCAN BSN CACNA1A CALM1 CALM2 CALM3 CBLN1 CPLX1 CPSF4 CTNNBL1 DNM1 EFNA2 EGR2 EIF4G2 GARS1 GIT1 GIT2 GJD2 GRIA1 GRIA3 GRIA4
GRIN2B GRIN2C GRM2 GSR GTPBP4 GYPE HOMER1 HTR1B KCNA1 KCNA2 KCNA3 KCNA6 KCNA7 KCNC1 KCNC3 KCNQ5 MBP MGAM MYLK NCAN NLGN3 NSF OLIG2 OTOF PAK2
PRKG1 PVALB RAB3A RAPGEF3 RAPGEF4 RHOD RIMBP2 RIMS1 ROBO3 SEPTIN5 SLC17A7 SLC1A7 SLC24A1 SLC24A2 SLC24A3 SLC24A4 SNRPB SYP SYT1 SYT13 SYT2 SYT3 SYT5 SYT9 TPRG1L
TSPOAP1 UNC13A UNC13B UNC13C XK
